Organism: Homo sapiens
Source: ENCORI (starBase), predicted sites supported by Argonaute CLIP-seq

Targets (1215):
GGCT, TENT5B, MBD2, NF2, SDC1, CNNM4, LSM12, HOXA11, ARHGAP12, SMARCC1, MPP7, MIER3, TRNT1, MYRF, ARLN, SEPTIN8, KRR1, CHDH, ZNF747, NECTIN2, COPS7A, RRP7A, SRRT, COX15, UBN2,
PTP4A1, TMEM106B, SLC30A4, CDK6, FOXP1, UBE3A, APBB2, TOB2, CAMKK1, PCDHGA4, LARP4B, RBSN, FHL1, FECH, EFNB2, CNNM2, ROGDI, DBN1, TXNRD1, PIP4K2C, GOLM1, GABARAPL1, POGLUT3, RBM12B, RPL13A,
AGRN, ANGPT2, ERAP1, MARVELD1, IGF2R, EGR3, NUP43, RNFT2, IGFBP5, MFN2, RFFL, CBY1, TNFAIP3, SCAMP2, SOAT1, ZNF367, SNRPB, LIMD2, RAPGEF5, DCAF4L2, GABARAPL2, FUS, LAMP2, USF1, NEDD4,
RIMOC1, SOCS3, SNU13, CNTN2, CEP44, TMEM164, ICMT, ABCA1, JUNB, TMEM245, HNRNPK, SYPL1, NIPSNAP2, C4orf46, MGAT5, MMD, GLUL, MGA, PRDM6, PRUNE2, TMEM41A, MAPK14, SMO, PCDHGC5, WWC2,
ZNF704, CRAMP1, AL591806.2, SRRM4, APPL2, SIX4, KDM3B, SHANK3, KIRREL1, UNK, ZNF512B, NFKBIZ, EMILIN2, CANT1, ATP11A, PPFIBP1, PTPN12, GSKIP, TMX3, N4BP2L1, RBM6, PCDHGB7, LYSMD1, PRDX6, MXRA7,
ZNF385B, ADAM11, BACH2, RECQL4, FKBP15, PRRC2C, CRLF3, KPNA6, DUSP3, MIDEAS, GUCD1, CDK14, SEMA4C, SLC44A1, ZFP36L2, GRIA4, CNDP1, P2RY11, UBL4A, SLC20A1, MSRB3, COX19, AFAP1, PARD6B, PLEC,
SYN2, DYNLL1, POM121, ARHGAP29, PCDHGA3, ELAVL2, MCCC2, MARCHF9, UBE3B, RASL11B, YIPF5, UNG, ADAR, KAZALD1, SP1, FBXW4, NFX1, TFPI, CTSA, VPS4B, SLC6A15, RPA2, TP53I13, EPHB4, AP1S3,
RC3H2, FZD3, RFX7, SOBP, TMEM120B, MRPL49, ADIPOR2, MAN2A2, USP12, PISD, METTL2B, RPRD1A, MORF4L2, SPTBN2, LIPH, RALY, GATA6, RASAL2, PYURF, NFAT5, RDH10, TKT, IRF2, CACFD1, CCR7,
PDLIM5, SMARCD2, VPS13D, ACVRL1, MRPS18A, RIC1, PPM1F, TFRC, ABHD2, UBE2S, PCDHGA12, WDR26, GLRX3, SLC22A17, AFF4, MDM2, CAPZB, PTPMT1, TBC1D16, ARHGEF11, CCDC8, PAQR4, BSN, WSB1, EVI5L,
FAM107A, MMP3, NELFB, FOXP4, SCARB1, CNIH4, DENND6A, FAM20B, SETX, LRPAP1, TPD52L2, PRKCI, MAVS, SLC35E1, ANKLE2, SUMF2, FGFR3, CDK2, CARHSP1, TMEM170B, USP8, FBXW2, SCAMP5, SSNA1, TMEM250,
TIAM1, BRWD1, KXD1, CDK9, LANCL1, UBE2Z, NUB1, PGRMC2, CDK5RAP2, PRMT2, ACAP2, MARS2, GOT2, SLC12A7, NREP, AKT2, TSLIG3A, LAMC1, TMEM64, AC124312.1, ABHD17B, RASSF3, PM20D2, PCDHGA9, YOD1,
MEAK7, IGF2BP1, DDHD2, C2CD2, RPL37, PUM2, MTFR1L, BLOC1S3, PTPDC1, VPS36, SLC25A1, PATL1, RAB11FIP1, FAM234A, UPF2, ZNF33A, ARPC1A, RARA, TXNIP, TRIM2, GGA3, AP2M1, RFWD3, RBM12, SLC35F6,
TLE3, MKI67, BLCAP, PRKAR2A, SSR2, CHAF1A, PTCD1, TGFBR3, PHLPP2, IGF2, CLCN5, SPRYD3, ACSL1, DNAJC16, HNRNPA1, CBX4, HNRNPF, ASH1L, FARP1, FAM120AOS, CASP7, DGCR8, NLE1, NUFIP2, NPNT,
SLC25A44, EPAS1, PDE4B, AK2, KCNK5, CD44, GALNT1, ABLIM1, LPIN3, ITGA3, CDC42EP1, CS, ITGB8, GPI, TNRC6A, EXOC5, MAFG, PDHB, RAD23B, GNS, MTF2, ZFYVE21, HMGA2, PIM1, KLHDC10,
SREBF1, PACS1, SH3PXD2A, PBDC1, ST3GAL2, B4GALT1, NSD2, CXCL5, COX18, MAN1A2, LRRC14, N4BP1, GPSM1, STK35, TBX2, NFE2L1, FAM167A, ZDHHC22, MYO1C, CGN, RASSF2, ANPEP, HSD11B1L, PTTG1IP, DGKD,
PAPLN, CSNK1G3, JAM3, SLC26A6, SORBS1, KIF18B, PLXND1, CD70, BCL2L11, SHC1, TSC22D2, TSPAN9, COPS7B, ARRDC3, DUSP5, TEAD1, TNFSF15, ARIH1, TMEM140, KDM5B, TNS3, A4GALT, DDX3X, MED1, AC132217.2,
RERE, MSX2, NSG2, TBC1D14, EPN2, POLE, CDH1, LRRTM2, GRK3, ZNHIT6, FAM199X, ZNF587, PCDHGA11, PCDHGA6, PGAP1, MBP, DEPP1, TMEM97, BASP1, PCDHGA5, FRS2, MLEC, LPGAT1, RCC1, IDH1,
CCDC57, MBTD1, GRAP, ATXN1, HNRNPD, MAP3K4, DOC2A, SLC26A2, KPNA5, TUBA1A, SRSF4, COQ7, PTBP1, AL135905.2, BAP1, PDE8A, FOXRED2, SFMBT2, PHACTR2, MAU2, AGPAT5, CBFB, ZMYND11, PDCL, WASF3,
SLC7A2, PITPNA, ELF4, MFSD12, PNMA5, CSF3, POLR3D, SLC23A2, B4GALT5, MAP2K3, FAM91A1, EIF4B, CHAC1, PVR, TLE5, RTN4R, CHD1, WIPF1, IGFBP3, ETS2, SLC38A1, CDKN2A, U2AF2, TMEM184B, DCAF12,
PDXK, RAD51D, CHP1, CAMTA2, ITPRIP, BLOC1S4, PTK2B, PCDHGA1, ZNF37A, RASSF1, RFNG, TNFRSF1B, NKX3-1, ATP9A, KANK1, SLC25A22, ZNF12, NAV2, ELOVL2, CTNNA1, GSK3A, PPIB, POFUT2, GGA2, ZWINT,
ARIH2, RAI14, FEM1B, IQGAP1, DKC1, FOXO3, ZNF197, DDX23, FGD4, NHERF1, RBFOX2, CSDE1, IL11, FTO, HMGXB4, FZR1, KCTD10, SLC5A3, POM121C, ZFP91, DAZAP1, HEG1, DUS4L-BCAP29, ATP1B1, NUAK1,
LCLAT1, SCARA3, FADS3, MAX, NAP1L1, CLDN4, DRAM1, TNFRSF12A, RMND5B, KCTD20, KBTBD6, TMEM25, GDAP1, GLRX5, AC012254.2, SFXN3, AGO1, ANKRD11, TENT4B, THRB, AP000944.5, ATP1A1, GCN1, PCDHGB6, METAP2,
KHNYN, CTNND1, CUX1, TMEM214, CELF1, GFER, WDR48, RNF144A, HCN2, TUBD1, CEMIP2, STING1, AZIN1, DDX5, CDKN1A, SLC7A5, MCM5, FBRS, PTDSS1, NCDN, FAM168B, NUP214, CYTH1, DPYSL2, ARSK,
OSBPL2, ADD1, SNX27, PPP4R3A, EPHA7, KMT2A, PTPRD, EDEM1, MYORG, ERBIN, NOVA1, PDPR, ATAD5, EPB41L4A, RBM48, JARID2, CCNT2, PAFAH1B1, PLA2G15, GOPC, ABHD12, FAM219B, SRSF1, ANKRD49, POPDC1,
TRAPPC6B, TM9SF3, ZNF516, HOXA3, MYCT1, LSM14B, CLN8, PRRX1, PRRT3, HID1, C8orf33, NIPAL3, DOK6, ANO6, NR4A2, GRN, SORT1, SOD2, AP3M1, JADE1, EP300, OTUD5, LMNB2, CHMP2B, PTPA,
MTMR14, AHSA1, NRF1, KDM7A, H3-3B, MYO10, CNOT6, GPRASP1, PTPRB, FAM174B, TTC9, SLC11A2, MDM4, CDC42BPA, BZW2, AC004223.3, WDR5, ARAP1, CALU, WWC3, SIGMAR1, ARID3A, CPLX2, PCBD1, SLC48A1,
ANKRD52, UTP15, LMLN, ADCY6, TWSG1, ELF3, TULP4, TXLNG, FGFBP3, BCAP31, ZNF770, H2AZ2, GOLGA3, SCRN1, KIF3A, MAP3K9, ITCH, CNNM3, ADAMTS1, G3BP2, FBXL19, SEC24C, FZD4, KANSL3, PLOD1,
PCDHGB2, GATD3, TMED8, TMT1A, LMTK2, KREMEN1, AMPD2, DCAF7, DAG1, DNAJC24, LIF, MAT2A, AGFG2, SLC35B4, CNN2, IRAK1, CDC14A, PRKAA1, MOB1B, NOL9, EPHA5, PLEKHH1, LCA5, CSF1, PNPO,
PAICS, HOOK1, SDC3, ULK1, LSS, USP46, SNRPN, NAA40, M6PR, CDC42SE1, KIAA0319L, ITM2B, LYPD3, FOXJ3, CYB5R3, TOR1AIP2, ST8SIA3, TIGD5, RBM33, MTX3, SEPHS2, SENP8, TIPRL, CRTAP, PALD1,
TNRC6B, DDX6, PYGB, ERLIN2, KCTD21, MAP4K4, PARVA, NAV3, CHURC1, PDCD2, BCLAF1, SUPT6H, MRPS11, DYNC2I1, BCL6, DGCR2, STMN3, CDH11, SOX4, AGAP3, SEL1L3, RNF114, PCDHGB5, ETV3, SPAG9,
BTRC, BMPR2, MYH9, USP25, LINGO1, GSE1, CYB561D1, MMACHC, HERPUD1, MAPRE1, KCMF1, AHCY, PPARA, NUSAP1, ARHGAP33, TRAPPC14, TECPR2, GOLPH3L, CBX6, CAMK2N1, MIEF1, JAKMIP2, ABAT, CTSB, RAPGEF1,
SPART, XXYLT1, MTSS2, TBL1X, MAP3K14, HPCAL1, LTBP1, CILK1, TIA1, DPP3, PLEKHA2, MPHOSPH9, COL6A2, SCML2, MLLT10, NEB, RASSF5, NR2C2, PCDHGB3, PODXL, E2F2, TIMM10B, HMGCR, C6orf89, URGCP,
H3-5, PCDHGB1, GIGYF2, TACC1, PCDHGA2, DLGAP1, CCDC137, FEM1A, PCDHGA10, ARK2N, ADM2, CDC42EP2, SYNRG, GDE1, PPP6R2, ACTR1A, RAB3D, HS2ST1, NONO, IST1, FGF5, DCTD, CCDC28A, NCR3LG1, ZBTB24,
GDA, COPZ1, TCIM, EMP2, LRRC58, SSH2, REEP2, PRKCA, JKAMP, FHIP2A, NFIB, JPT2, CASKIN2, AEN, CAMK2A, GINS3, KLHL21, SERTAD4, ID4, STAT3, ARHGAP1, CAVIN2, LDLRAD3, TADA2A, CD276,
AFDN, SPNS1, PLEKHB2, ICOSLG, HNRNPUL2, CACNA2D3, NDOR1, NACC1, OSBP, SUSD6, TMEM109, ELOVL1, PRPF40A, IGSF11, STIM1, IFNAR1, BEND4, WSB2, AKIRIN1, THBD, EPB41L5, IFNAR2, UHRF1, NHLRC2, PLEKHB1,
GATM, TNRC18, GEMIN6, STX2, GLYCTK, CPS1, NEIL2, KDM4B, GRSF1, DERL1, DNAJB5, SEMA4B, SAFB, ZC3H12C, MYBL2, RHOC, RUNX1T1, HAS3, MPZL1, TTYH3, NOL4L, SON, SLC39A14, ARHGEF18, GPRC5A,
ENDOD1, DIO2, PAG1, NKTR, TMEM127, MTMR6, RFX3, LBR, PAWR, TAF1C, DEF8, LIX1L, TGFBR1, TFAP2C, DHX40, ADGRL1, UNC5B, E2F3, TSPAN15, PPP6R3, CAPRIN1, ESPNL, STRBP, PEAR1, GRK2,
MECP2, ZNF264, EXOC7, MMP15, TMOD3, CCS, ORMDL3, BRAF, FNDC3B, BPNT2, BTG2, TAF11, RNF185, TNPO3, PRTG, PPP1R8, PIGY, ERLIN1, CHIC1, PCDHGB4, ZBTB7A, ELOVL6, SMAD3, EXOSC6, SYNPO,
LRATD1, PDE1C, SLC25A39, ITPRIPL2, GET3, AL031708.1, SNX11, TPRG1L, XIAP, LOXL2, ZNF689, SNURF, PCDHGA7, SLC38A2, PSMD3, BCAP29, PURB, TMED10, HOXB3, GRB2, MRPS16, CNIH2, DNAJC8, ZNF395, SNCB,
PAK3, C9orf40, DPYSL5, CMPK1, CBX5, PPP1R12C, GANAB, KLF3, RNF38, HSPA8, SIM2, PTAR1, SMC1A, SRF, CPEB4, RAP2A, MRPS27, KDM5C, GNE, TRPC1, ZDHHC17, PCDHGA8, BLOC1S5, ZBTB37, CTDSPL,
RGL1, MRPS26, MYBL1, ATG16L1, EIF1AX, PIP4K2A, CEP68, OGT, PLS3, ZNF202, ONECUT2, MAP2K4, AC087721.2, WBP4, DCP1A, POLR3H, ZNF346, SERTAD2, CYBRD1, DDA1, PATZ1, LONRF2, SMAP1, GATA3, APOOL,
MEX3A, NRIP1, AMMECR1L, ENAH, TP53I11, VGLL3, ABL2, IPO4, RUBCNL, NCBP2, PCDHGC3, FOXA1, UAP1, SERP1, PFKFB3, CARD8, PREX1, ST6GAL1, NR2F6, LATS1, RB1CC1, TNFRSF10B, F11R, TNFRSF10D, ATXN7,
GK5, NUP98, LRRC8B, RANGAP1, TSC1, MECOM, AP001931.2, CDK16, SLC7A6, VCP, PPP1R15B, ZMIZ1, CLCC1, TNPO1, CFAP263, PNPLA6, AAR2, PPP1R12B, E2F4, LRP12, MAP4, BET1L, EIF2AK2, ARHGEF17, ARHGEF40,
SORBS2, JMJD8, APC, SF3B3, KCNMB4, PRMT2IP, CACNA2D2, SMIM7, MROH1, ORC1, SLC25A17, LPAR1, SPRING1, GFRA1, SSH1, PDE4D, DCTN4, DERL2, KLF5, FHDC1, RPL36, JOSD1, RAPGEF2, OXSR1, MAP3K7,
RAB35, AGPAT3, TMEM184A, VCL, STX17, TINAGL1, GIPC1, RUFY2, ABCD3, RNF125, PCDHGC4, UBXN2B, ACTB, GPRIN1, NLGN2, IL1RAP, RBM27, KHDC4, ACSL4, PCBD2, TOLLIP, RFC5, ATPAF1, APMAP, EARS2,
VEZF1, SNN, RXRA, DORIP1, ZNF275, FAM168A, CDC42EP4, XYLT2, CD81, YWHAZ, OBSCN, QSOX2, RAB39A, SCARB2, ARHGDIA, ZBTB4, BBX, VEGFA, ERBB3, SLC43A3, PRKACA, LSM11, MATCAP2, NOC2L, TTC5,
UBIAD1, PPP3R1, SLC30A10, ANKRD33B, SMARCAD1, PRDX1, HDHD2, SH3GL2, POFUT1, GRIN1, IER5, BAZ2B, PSD, TBC1D9B, FLNA, APBB1, MCM10, SLC7A11, YWHAQ, HIC2, EXOC8, SPTBN1, SH3BP5L, EPDR1, ZBTB7B,
MRI1, TRIM68, ELOF1, SERPINE1, SACK1D, IFIT2, UNC13B, SELENON, NECTIN1, FNBP1L, MTPN, ZBTB43, MAP1S, PPP3CB, SPARC, MTSS1, TRAK1, REEP3, CNP, FAM89A, SNAP29, TNRC6C, CHST14, GTPBP1, CYTL1,
CD109, UBE3C, ANTXR1, CAV2, CCDC68, GNAI2, KIF1B, CRY2, UBE2G2, TBC1D5, TRMT2A, FANCA, NUMB, PALM2AKAP2, GATC

microRNA: hsa-miR-339-5p
